ZNF429 (zinc finger protein 429)
Homo sapiens, ChEA3 tissue library, retina

Content: genes co-expressed with the factor in samples of this tissue

Co-expressed genes (300):
ZNF471, BLOC1S6, KPNA5, MIPOL1, KATNAL2, KIAA1328, C12orf76, CYP3A5, CCDC30, ZKSCAN3, FAM228B, RP11-536C10.3, RPS6KA5, ADAM32, NPAP1, TPTEP1, FRK, ZNF788P, HLA-DQA1, HLA-L, ORC4, INTU, RDH16, MYOM3, LILRB4,
FAM241A, ZNF506, TMEM45A, WDPCP, CCDC169, KCNV1, CYP46A1, ZNF493, CCDC125, KLRD1, TEX9, ATP9B, GADL1, FBXO15, WHAMMP3, ASTN2, FSIP2, ODF2L, INO80C, AKR1B15, FGF13, LINC00680, ZSCAN30, CTD-2311M21.2, RPAP2,
TCF23, ASB3, FCAR, SACK1F, CYB5R5, CCDC90B, FCRL5, HNRNPA1P54, ZNF383, SIDT1, SPATA6L, MTRFR, ZNF480, CYB5R4, RP11-226E21.4, APOL4, MPV17L, ZC3H11D, CAPS2, SZT2, HTN1, XAF1, TMEM182, TTC34, NME7,
ZDHHC15, ZNF333, ACSM2A, ZNF19, TBC1D8B, ATXN3, IYD, EFCAB3, CFAP69, RP11-749H20.3, SIGLEC8, PLCXD3, REL, REDIC1, TMEM212, AC008072.1, CASP10, CACNB4, FTO, SULT1B1, CLN5, ZNF773, ANKRD36BP2, SLC2A5, MORC4,
GABPB2, FOXL2NB, PATE4, IQCF3, HELB, MTO1, GSTO2, MYLK3, NFX1, EFCAB12, PXMP4, MYORG, AGBL4, RP5-1063M23.3, SLFN12L, ABHD12B, SPTLC3, SLC22A2, UTS2B, ALOX12P2, NPB, C13orf42, SFTPB, IGFL4, AP4S1,
ACADSB, TMEM154, ARHGAP15, RP11-455G16.1, CEP43, SLC35E3, CCDC122, MTCO1P46, AP002962.1, CFLAR, MAB21L3, ZNF562, GYG2P1, MAS1, TESPA1, TLR10, ZNF571, CFAP54, PRDM7, HRG, PCDHA4, RP11-1217F2.17, NXNL2, SPN, SLC18A1,
RP11-169L17.3, KCNMB1, LCLAT1, ALG11, RP11-111M22.2, SEC14L6, PNLIPRP1, GRAMD4P3, CD300E, CYSLTR1, CCDC144A, MTND6P19, KLKP1, GABRP, EFHC1, ERVW-1, KYNU, OR4A14P, ZNF670-ZNF695, NEDD4, MTND5P13, ZNF519, C8orf34, SFT2D2, RP13-726E6.2,
WHAMMP2, PGBD2, HHLA1, TPCN2, FAM47E, ZNF37A, CYP4A11, ABCA9, STK3, STK33, USP33, KLF8, SRD5A1, TCAF2, CSTPP1, ADGRF1, GOLGA2P11, ADAMTS4, VNN1, AQP7, MUC12, FGD2, MTND4LP30, OLA1P3, LINS1,
CIBAR2, ARHGAP28, RP11-72K17.2, RP11-526A4.1, SDR42E1, KCNE4, SCIN, SMIM31, SHISA9, GAPT, LIMS3, PTPRC, TCEANC2, ARMC3, HTN3, FBXL2, NOPCHAP1, LINC02898, GBP4, SLC27A5, RP11-504P24.3, ABO, CMSS1, FIRRM, CHST6,
DIPK2B, SPP2, FBXO24, SCGB3A2, RP11-307A17.2, CHP2, DNAH3, POTEB, AL138479.3, ZNF445, EPPIN, CSF2RA, HYKK, HYAL4, MUC17, ANKRD20A19P, RP11-568K15.1, DELEC1, ANKRD26P1, CCDC83, IGSF6, TNFRSF9, ALG9, NAALADL2, RP11-566K19.12,
WTIP, RP11-93M12.1, LDHAL6CP, SLC22A25, SPINK9, L2HGDH, LILRA1, SNX20, SCIMP, PCSK5, CFAP251, F2RL3, CALB1, RP11-9J18.1, ACOT11, B4GALNT2, CFAP107, CFAP92, MUC3A, C12orf60, TPM3P9, PARP15, RP11-10O17.1, AL023806.1, HINFP,
FCGR2B, MTND5P32, DNM1P51, SLC52A1, TPRXL, C2orf81, BMS1P17, CA5A, ZNF675, SHC4, ZNF585B, GRIN2B, CSMD1, HTRA4, DNAH6, THUMPD1, MTND5P6, ZNF426, ZNF44, TPTE2P2, C4BPB, TMC2, ITGAX, GOLGA2P5, AC004980.9
